Disease: Primitive Neuroectodermal Tumors
Species: Rattus norvegicus
Database: Rat Genome Database disease ontology annotations
Description: A group of malignant tumors of the nervous system that feature primitive cells with elements of neuronal and/or glial differentiation. Use of this term is limited by some authors to central nervous system tumors and others include neoplasms of similar origin which arise extracranially (i.e., NEUROECTODERMAL TUMORS, PRIMITIVE, PERIPHERAL). This term is also occasionally used as a synonym for MEDULLOBLASTOMA. In general, these tumors arise in the first decade of life and tend to be highly malignant. (From DeVita et al., Cancer: Principles and Practice of Oncology, 5th ed, p2059)
Identifier: DOID:9002904
Synonyms: PNET; PNETs; Primitive Neuroectodermal Tumor; Primitive Neuroepithelial Neoplasm; Primitive Neuroepithelial Neoplasms; Primitive Neuroepithelial Tumor
Parent terms: is a astroblastoma
Child terms with annotated genes: medulloblastoma (100); central nervous system embryonal tumor (3); Primitive Peripheral Neuroectodermal Tumors (98)
Evidence codes: ISO sequence orthology

Genes annotated directly (8):
- Ewsr1 (EWS RNA-binding protein 1): ISO from CTD PMID:12162413
- Hes1 (hes family bHLH transcription factor 1): ISO from CTD PMID:21127729
- Notch2 (notch receptor 2): ISO from CTD PMID:21127729
- Ptch1 (patched 1): ISO from CTD PMID:9581815
- Smo (smoothened, frizzled class receptor): ISO from CTD PMID:9581815
- Pms2 (PMS1 homolog 2, mismatch repair system component): ISO from CTD PMID:15077197
- Pon1 (paraoxonase 1): ISO from CTD PMID:16002382
- Hey1 (hes-related family bHLH transcription factor with YRPW motif 1): ISO from CTD PMID:21127729

Further genes annotated to more specific terms (179):
Tubb4a Apc Smarca4 Elp1 Ctcf Fgfr1 Pecam1 Dnmt3a Kif1b Rb1 Nsd1 Kdm6a Kmt2a Ptch2 Mycn Otx2 Kdm4c Ret Cdk6 Snrpe Nras Dnmt1 Skp2 Hand2 S100a10
Hic1 Arid1b Ifnb1 Aurka Mycl Nme1 Prkar1a Braf Ccne1 Arid1a Abcb1a Vav1 Igf1r Ntrk2 Rassf1 Tbr1 Il18 Ifng Mpl Gpr161 Strada Scnn1a Lmo1 Max Mmp9
Pik3r1 Tsc2 Wrn Dicer1 Arid2 Ntrk1 Nt5e Tsc1 Bard1 Akt3 Th Atoh1 Erbb2 Pik3cg Dbh Cdkn2a Myc Igf2bp1 Brd4 Fgfr3 Kmt2d Akt1 Kdm3b Bche Chd6
Kras Sufu Chek2 Ptpn11 Dis3 Men1 Birc3 Yap1 S100a4 Ptpn14 Fli1 Tnf Rad21 Smyd4 Nsd2 Rassf5 Pak4 Nnat Tp53 Alk Mipep Mtfp1 Msh6 Cd44 Chd7
Map2k4 Rac1 Irs2 Birc2 Zic1 Tert Pramex1 Rad50 Chaf1a Scg5 Atrx Zfx Kdm5c Pten Gata3 Met Ehmt1 Phf6 Chd5 Cic Nkain2 Isl1 Hace1 Gstt1 Pik3ca
Ank3 Hgf Gli2 Ezh2 Fbxw7 Pink1 Esr1 Sema3b Cd55 Pdgfra L3mbtl2 mt-Co2 Brd2 Rela Scml2 Ctnnb1 Ddx3x Rbm15 Kat6a Tnfsf10 Map2k7 Tbx2 Cdk9 Gps2 L3mbtl3
Ctdnep1 Kit Psmd14 Alox5ap Crebbp Foxo3 Esr2 Gnas Smarce1 Hif1a Hras Kbtbd4 Kmt2c Csnk2b Stat3 Myb Phox2b S100a6 Dock8 Prmt5 Brca2 Ccnd1 Nodal Gstm1 Nono
Kdm4b Lin28b Il1b Brd3
